Organism: Canis lupus familiaris
Source: Gene Ontology annotations
Aspect: biological process
Evidence codes: IBA biological aspect of ancestor; IEA electronic annotation

Genes annotated directly (1):
- UCN3 (urocortin 3): involved in, IBA; IEA

Genes annotated directly: involved in, IEA (17):
- CREBBP (CREB binding protein)
- EIF4G1 (eukaryotic translation initiation factor 4 gamma 1)
- EP300 (E1A binding protein p300)
- FAM107A (family with sequence similarity 107 member A)
- GAS6 (growth arrest specific 6)
- MIOS (meiosis regulator for oocyte development)
- MTOR (mechanistic target of rapamycin kinase)
- OTUD3 (OTU deubiquitinase 3)
- PRKAA1 (protein kinase AMP-activated catalytic subunit alpha 1)
- PRKAA2 (protein kinase AMP-activated catalytic subunit alpha 2)
- PRKAB1 (protein kinase AMP-activated non-catalytic subunit beta 1)
- PRKAG1 (protein kinase AMP-activated non-catalytic subunit gamma 1)
- PRKAG3 (protein kinase AMP-activated non-catalytic subunit gamma 3)
- RPTOR (regulatory associated protein of MTOR complex 1)
- RRAGA (Ras related GTP binding A)
- RRAGC (Ras related GTP binding C)
- WDR24 (WD repeat domain 24)

Further genes annotated to more specific terms (106):
MAT2A, POSTN, NPRL3, ITFG2, SZT2, KICS2, PRKAG2, MYBBP1A, KRT20, BECN1, PLIN2, CLEC16A, SFRP1, SESN3, RIPOR1, LRRK2, TTC5, PIK3R4, RRAGB, PLD1, BMPR2, MAP1LC3C, ALB, ATG5, PDK2,
MLXIPL, ATG14, LOC476816, CARTPT, STK26, STK11, RRAGD, CYP27B1, SESN2, NPRL2, YWHAG, VPS41, NFE2L2, MAPK1, AXIN1, XPR1, PAK6, SAR1B, GABARAP, ATF4, SAMTOR, WDR45B, DAPL1, TSC2, PIK3C3,
FOXO3, WDR59, TFEB, FES, HSPA5, PSENEN, PLIN3, WIPI1, A0A8I3N7J8, NUPR2, CDKN2B, CDKN1A, TBC1D7, OGT, ATF2, NCOA1, FOXO1, LOC609612, PAK5, BECN2, GCN1, LAMP2, KPTN, RPS6KB1, SAR1A,
A0A8I3N5K8, MAP3K5, FLCN, DAP, TSC1, WIPI2, SESN1, PDK4, ATF3, MCU, SMDT1, RRP8, ASNS, MICU1, EIF2S1, ATG7, GBA1, CASTOR1, PRMT1, NUAK2, EIF2AK3, A0A8I3MHS7, KLF10, TRIM32, CDON,
A0A8I3P1P7, A0A8I3PNN9, VDR, PMAIP1, DEPDC5, INHBB

GO term: cellular response to nutrient levels
Any process that results in a change in state or activity of a cell (in terms of movement, secretion, enzyme production, gene expression, etc.) as a result of a stimulus reflecting the presence, absence, or concentration of nutrients.
Identifier: GO:0031669
Parent terms: is a response to nutrient levels; is a cellular response to stimulus
Child terms with annotated genes: cellular response to starvation (98); cellular response to nutrient (22); cellular response to nitrogen levels (7)
